Organism: Canis lupus familiaris
Source: Gene Ontology annotations
Aspect: biological process
Evidence codes: IBA biological aspect of ancestor; IEA electronic annotation; ISS sequence or structural similarity

Genes annotated directly (6):
- CCL5 (C-C motif chemokine ligand 5): involved in, ISS
- CXCR3 (C-X-C motif chemokine receptor 3): involved in, IEA; ISS
- RAPGEF2 (Rap guanine nucleotide exchange factor 2): involved in, ISS
- CXCL10 (C-X-C motif chemokine ligand 10): involved in, ISS; IEA
- CGA (glycoprotein hormones, alpha polypeptide): involved in, IBA; IEA; ISS
- GPR83: involved in, IEA; ISS

Genes annotated directly: involved in, IBA; IEA (16):
- A0A8I3NGZ9
- GAST (gastrin)
- GPHB5 (glycoprotein hormone subunit beta 5)
- GRK2
- GRK3
- NPB (neuropeptide B)
- PIK3R5 (phosphoinositide-3-kinase regulatory subunit 5)
- PLCB2 (phospholipase C beta 2)
- PREX1 (phosphatidylinositol-3,4,5-trisphosphate dependent Rac exchange factor 1)
- PRLH (prolactin releasing hormone)
- RAMP1 (receptor activity modifying protein 1)
- RAMP2 (receptor activity modifying protein 2)
- RIC8A (RIC8 guanine nucleotide exchange factor A)
- RIC8B (RIC8 guanine nucleotide exchange factor B)
- STK32C (serine/threonine kinase 32C)
- TSHB (thyroid stimulating hormone subunit beta)

Genes annotated directly: involved in, IEA (983):
A0A8I3M9S5, A0A8I3MTW4, A0A8I3MV34, A0A8I3MXR7, A0A8I3MY79, A0A8I3MYW5, A0A8I3N151, A0A8I3N3H9, A0A8I3N631, A0A8I3NA22, A0A8I3NAA7, A0A8I3NBI1, A0A8I3NCU5, A0A8I3NG63, A0A8I3NNG1, A0A8I3NP08, A0A8I3NPY8, A0A8I3NRE1, A0A8I3NSU1, A0A8I3NU88, A0A8I3NW32, A0A8I3NW60, A0A8I3NWZ1, A0A8I3NWZ8, A0A8I3NX45,
A0A8I3NXB1, A0A8I3NXN7, A0A8I3NXX4, A0A8I3NYL6, A0A8I3NZ44, A0A8I3P0H2, A0A8I3P117, A0A8I3P157, A0A8I3P219, A0A8I3P2W4, A0A8I3P363, A0A8I3P3C5, A0A8I3P3V6, A0A8I3P4I2, A0A8I3P4U2, A0A8I3P594, A0A8I3P5D9, A0A8I3P6X6, A0A8I3P7D4, A0A8I3P898, A0A8I3P8B4, A0A8I3P994, A0A8I3P9P9, A0A8I3P9X9, A0A8I3PAJ1,
A0A8I3PCR6, A0A8I3PCY7, A0A8I3PE90, A0A8I3PEQ5, A0A8I3PFB3, A0A8I3PFC0, A0A8I3PFK9, A0A8I3PFL4, A0A8I3PG08, A0A8I3PID8, A0A8I3PII1, A0A8I3PJK6, A0A8I3PLR9, A0A8I3PNF0, A0A8I3PNN3, A0A8I3PRD1, A0A8I3Q1J9, A0A8I3QAX2, A0A8I3QCP0, A0A8I3QNC3, A0A8I3QNH4, A0A8I3QNQ4, A0A8I3QQT1, A0A8I3RNX3, A0A8I3RS72,
A0A8I3RSF4, A0A8I3RU69, A0A8I3RU85, A0A8I3RWK3, A0A8I3RYH6, A0A8I3S223, A0A8I3S2X8, A0A8I3S4M5, A0A8I3S4V1, A0A8I3S704, A0A8I3S9J1, A0A8I3SA57, A0A8I3SCI5, ABCA1, ACKR3, ACKR4, ADCYAP1R1, ADGRA1, ADGRA2, ADGRA3, ADGRB2, ADGRD1, ADGRE3, ADGRE5, ADGRF1,
ADGRF2, ADGRF3, ADGRF4, ADGRF5, ADGRG1, ADGRG6, ADGRG7, ADGRL1, ADGRL4, ADGRV1, ADORA2A, ADORA2B, ADORA3, ADRA1A, ADRA1B, ADRA1D, ADRA2A, ADRA2B, ADRA2C, ADRB1, ADRB2, ADRB3, AGT, AGTR1, APOA1,
APOE, ARHGEF1, BDKRB2, C3AR1, C5AR1, C5AR2, CAFA-T2R12, CAFA-T2R2, CAFA-T2R43, CAFA-T2R67, CALCR, CALCRL, CANFAMV1R558, CASR, CCKBR, CCL21, CCR1, CCR10, CCR2, CCR3, CCR4, CCR5, CCR6, CCR7, CCR9,
CCRL2, CELSR1, CELSR2, CELSR3, CHRM1, CHRM2, CHRM3, CHRM4, CHRM5, CMKLR1, CMKLR2, CNGB1, CNR2, CRHR1, CRHR2, CX3CR1, CXCR2, CXCR4, CXCR5, CXCR6, CYSLTR1, CYSLTR2, DEPTOR, DGKQ, DRD1,
DRD2, DRD3, DRD4, DRD5, EDN1, EDNRA, EDNRB, EMR4, F2, F2R, FPR2, FSHB, FSHR, G3FJC0, GABBR1, GABBR2, GALR2, GALR3, GCGR, GHRHR, GHSR, GIPR, GLP1R, GLP2R, GNA11,
GNA12, GNA13, GNA14, GNA15, GNAI1, GNAI2, GNAI3, GNAL, GNAO1, GNAQ, GNAS, GNAT1, GNAT2, GNAT3, GNAZ, GNG4, GPBAR1, GPR101, GPR119, GPR12, GPR132, GPR139, GPR142, GPR143, GPR146,
GPR150, GPR156, GPR157, GPR158, GPR15LG, GPR160, GPR161, GPR162, GPR173, GPR176, GPR179, GPR180, GPR19, GPR26, GPR27, GPR3, GPR33, GPR37, GPR37L1, GPR39, GPR4, GPR6, GPR61, GPR62, GPR65,
GPR68, GPR82, GPR84, GPR85, GPRC5A, GPRC5B, GPRC5C, GPRC5D, GPRC6A, GRM1, GRM2, GRM3, GRM4, GRM5, GRM6, GRM7, GRM8, GRN, HCAR1, HCRTR1, HCRTR2, HRH1, HRH2, HRH3, HRH4,
HTR1A, HTR1B, HTR1D, HTR1E, HTR1F, HTR2A, HTR2B, HTR2C, HTR4, HTR5A, HTR6, HTR7, INPP5K, INS, KCTD12, KCTD16, KCTD21, KCTD8, KISS1R, LGR4, LGR6, LHB, LHCGR, LOC100682759, LOC100685324,
LOC106558245, LOC106559928, LOC106560021, LOC106560070, LOC119863872, LOC119863890, LOC119863894, LOC119863898, LOC119864120, LOC119864123, LOC119864125, LOC119864126, LOC119864127, LOC119864128, LOC119864129, LOC119864131, LOC119864132, LOC119864133, LOC119864295, LOC119864298, LOC119864882, LOC119864884, LOC119864887, LOC119864888, LOC119864890,
LOC119864891, LOC119864893, LOC119864897, LOC119864931, LOC119864986, LOC119864987, LOC119864989, LOC119865869, LOC119865872, LOC119865874, LOC119865984, LOC119866335, LOC119866345, LOC119867629, LOC119868824, LOC119868846, LOC119868847, LOC119868849, LOC119868906, LOC119868924, LOC119869077, LOC119869210, LOC119869216, LOC119869315, LOC119871146,
LOC119871298, LOC119872308, LOC119873563, LOC119873596, LOC119873752, LOC119873754, LOC119874718, LOC119875989, LOC119876770, LOC119876959, LOC119877338, LOC119877346, LOC119877363, LOC119877633, LOC119877634, LOC119877769, LOC119877821, LOC119878280, LOC119878391, LOC119878392, LOC119878457, LOC119878667, LOC119878695, LOC119878771, LOC119879090,
LOC119879142, LOC119879188, LOC119879316, LOC119879344, LOC119879369, LOC119879376, LOC119881753, LOC477589, LOC482215, LOC482217, LOC482230, LOC482553, LOC482569, LOC483568, LOC484858, LOC485224, LOC485225, LOC485259, LOC485275, LOC485282, LOC485299, LOC485300, LOC485303, LOC485909, LOC486566,
LOC486582, LOC487457, LOC488311, LOC488617, LOC489332, LOC489342, LOC490585, LOC491645, LOC491652, LOC491653, LOC541568, LOC541584, LOC607515, LOC608349, LPAR1, LPAR2, LPAR3, LPAR5, LTB4R, LTB4R2, MAS1, MC1R, MC2R, MC3R, MC4R,
MC5R, MCHR1, MCHR2, MLNR, MTNR1A, NLRP6, NMUR1, NMUR2, NPBWR1, NPFFR1, NPFFR2, NPSR1, NPY1R, NPY2R, NPY4R, NPY5R, NTSR1, NTSR2, OPRD1, OPRK1, OPRM1, OR10A3, OR10A3E, OR10A4, OR10A5,
OR10A5D, OR10A5E, OR10A5F, OR10A7, OR10AA2, OR10AA5, OR10AB2, OR10AB3, OR10AG1, OR10AG63, OR10AG64, OR10AG65, OR10AG66, OR10AG67, OR10AG68, OR10AI1, OR10C1, OR10D4, OR10D5, OR10D5B, OR10G6, OR10G9, OR10G9C, OR10H1, OR10H1E,
OR10H4C, OR10H4D, OR10H5B, OR10J14, OR10J2, OR10J4, OR10J5, OR10K1, OR10K2, OR10N1, OR10Q1, OR10Q2, OR10S1, OR10T1, OR10T2, OR10V1, OR10V10, OR10V4, OR10V5, OR10W1, OR10Z1, OR11G11, OR11G2, OR11G2B, OR11G5,
OR11G7, OR11G9, OR11H12, OR11H6, OR11H7, OR11I1, OR11J4, OR11J6, OR12J1, OR13A1, OR13C1, OR13C11B, OR13C11C, OR13C2, OR13C2B, OR13C3, OR13C4, OR13C7F, OR13C7G, OR13C7H, OR13C7I, OR13C8, OR13D1, OR13D1B, OR13D2,
OR13D3, OR13E1, OR13F1, OR13F1B, OR13G1, OR13J1, OR13L2, OR13P3, OR13P4, OR14I2, OR14J1, OR1A1, OR1AB3, OR1AD1, OR1AF1, OR1E1, OR1F15, OR1I1, OR1K1, OR1L6, OR1L8, OR1M1, OR1M1B, OR1P1, OR2A12,
OR2A14, OR2A2, OR2A25, OR2A5, OR2A58, OR2A7, OR2A9, OR2A9B, OR2AD2, OR2AE1, OR2AG1C, OR2AG1D, OR2AG2, OR2AG2C, OR2AH1, OR2AH1B, OR2AJ7, OR2AK3, OR2AT2, OR2AT4, OR2AV1, OR2B11, OR2B7, OR2B8, OR2C1,
OR2C3, OR2D2, OR2D3, OR2D37, OR2D3G, OR2F1, OR2F1D, OR2H10, OR2L17, OR2L3, OR2L3B, OR2L5, OR2L5C, OR2R1, OR2T1, OR2T11, OR2T13, OR2T15, OR2T2, OR2T20, OR2T22, OR2T24, OR2T26, OR2T27, OR2T4B,
OR2T4D, OR2T6, OR2W1, OR2W11, OR2W3, OR2Z1, OR3A1, OR3A1H, OR3A2, OR4A15, OR4A2, OR4A40, OR4A47, OR4A47B, OR4A47C, OR4A47D, OR4B1, OR4C1, OR4C10, OR4C10C, OR4C10E, OR4C10F, OR4C11, OR4C11I, OR4C12C,
OR4C136, OR4C137, OR4C146, OR4C26, OR4C32, OR4C38, OR4C5, OR4C58, OR4C59, OR4D1, OR4D10, OR4D11, OR4D2, OR4D2C, OR4D5, OR4D6, OR4D9, OR4D9B, OR4D9D, OR4E1, OR4F63, OR4G10, OR4G11, OR4G18, OR4G8,
OR4G9, OR4H12, OR4K14, OR4K1B, OR4K2, OR4K5, OR4K6, OR4L1, OR4N2B, OR4N5, OR4P11, OR4P30, OR4P32, OR4P4, OR4P6, OR4P7, OR4Q2, OR4Q3, OR4Q3B, OR4S1, OR4S2, OR4X1, OR4X2, OR51A18, OR51A25,
OR51A4, OR51A6, OR51A8, OR51AB4, OR51AC4, OR51AI5, OR51B18, OR51B4, OR51B9, OR51C1, OR51E2, OR51F1, OR51G2, OR51H1, OR51H2, OR51H5, OR51K1, OR51K2, OR51L1, OR51L4, OR51L5, OR51M1, OR51P1, OR51R1, OR51S1,
OR51T1, OR51V1B, OR51V21, OR52A16, OR52A17, OR52A5C, OR52AB2, OR52AB3, OR52AB4, OR52AC1, OR52AD1, OR52B2, OR52B4, OR52D3, OR52E1, OR52E2, OR52E22, OR52E2B, OR52E4B, OR52E7, OR52E8C, OR52H1B, OR52H1C, OR52H2, OR52H7,
OR52H9, OR52I1, OR52J3, OR52J8, OR52K1, OR52K1B, OR52L1, OR52L2, OR52N2, OR52N2G, OR52N4, OR52N4F, OR52N4G, OR52N4K, OR52P1, OR52P2, OR52U1C, OR52W1, OR52X1, OR52X3, OR55B1, OR56A1, OR56A1B, OR56A3C, OR56A3D,
OR56A4, OR56A4B, OR56B1, OR56B2, OR56B2C, OR56B2D, OR56B6, OR5A1, OR5AC1, OR5AC26, OR5AC27, OR5AQ1, OR5AR1, OR5AS1, OR5BS1, OR5C1, OR5E1, OR5F1, OR5G1, OR5G1B, OR5G3, OR5G5, OR5H11, OR5H12, OR5H13,
OR5H16, OR5H9, OR5J1, OR5J2, OR5J2B, OR5K1, OR5K18, OR5K5, OR5P2, OR5P4, OR5P5, OR5T2, OR5T2B, OR5W2, OR5W2B, OR5W6, OR6A2, OR6AA6, OR6AA7, OR6B1, OR6B2, OR6B2C, OR6B2D, OR6B6, OR6B9,
OR6C1, OR6C17, OR6C1K, OR6C27, OR6C2F, OR6C2G, OR6C33, OR6C35, OR6C38, OR6C4, OR6C53, OR6C6, OR6C63, OR6C69, OR6C6J, OR6C6K, OR6C74, OR6C75, OR6C75C, OR6C83, OR6C85, OR6C87, OR6C89, OR6D5, OR6D6,
OR6E1, OR6F1, OR6K8, OR6M1, OR6M2, OR6M2B, OR6M6, OR6N1, OR6N2, OR6P1, OR6Q1, OR6T1, OR6V1, OR6W1, OR6X1, OR6Y1P, OR6Z2, OR6Z3, OR7A23, OR7A26, OR7A52, OR7A53, OR7A54, OR7A55, OR7A56,
OR7A58, OR7A60, OR7A63, OR7A64, OR7A65, OR7A67, OR7A69, OR7A71, OR7A73, OR7A74, OR7C1, OR7C19, OR7D2, OR7D7, OR7E153, OR7E154, OR7G10, OR7G13, OR7G14, OR7G3, OR7G5, OR7G6, OR7G7, OR7G8, OR7G9,
OR7R1, OR8BJ4, OR8S1, OR8S10, OR8S15, OR8S2, OR8S3, OR8S7, OR8S9, OR9A2, OR9A4, OR9A4C, OR9G1, OR9G10, OR9K1, OR9K2, OR9K2C, OR9K2D, OR9K7, OR9S11, OR9S12, OR9S16, OR9S19, OR9S20, OR9S22,
OR9S25, OR9S26, OR9S5, OR9S6, P2RY1, PIK3CG, PIK3R6, PLCB1, PLCB3, PLCE1, PREX2, PRLHR, PROKR2, PTAFR, PTGDR, PTGDR2, PTGER1, PTGER2, PTGER3, PTGER4, PTGFR, PTGIR, PTH1R, PTH2R, Q95155,
RAMP3, RAPGEF4, RGS1, RGS16, RGS17, RGS20, RGS3, RGS6, RGS7, RGS9, RORB, RRH, RXFP1, RXFP2, RXFP3, S1PR1, S1PR2, S1PR3, S1PR4, S1PR5, SCN11A, SCTR, SSTR1, SSTR2, SSTR3,
SSTR5, STK32A, STK32B, SUCNR1, TACR1, TACR2, TACR3, TAFA5, TAS1R1, TAS1R2, TAS1R3, TAS2R1, TAS2R10, TAS2R3, TAS2R38, TAS2R39, TAS2R4, TAS2R40, TAS2R41, TAS2R42, TAS2R5, TAS2R7, TBXA2R, TM2D1, TM2D2,
TMEM145, TPRA1, TRHR, TSHR, UTS2R, VIPR1, VIPR2, XCR1

Genes annotated directly: involved in, IBA (6):
GNB1, GNB2, GNB3, GNB4, RGS7BP, RGS9BP

Genes annotated directly: involved in, IEA; IBA (194):
BDKRB1, GPR55, OR8K71, OR5D14, OPN1SW, GPR50, OR5M13C, OR5AL2, LOC488130, P2RY12, OR5W1, A0A8I3PWP4, OR8K1, A0A8I3N5B3, GPR141, OR5B33, LOC483515, OR5M10, OR5AP2, OR5L1B, CARTPT, OR5L1C, ADGRG5, OR8B60, OR5AK8,
OR9I2, AGTR2, GNGT1, MRGPRD, F2RL1, OR5B2B, GNRHR, OR5B2, OPN1LW, OR5M8, GPR31, GPR22, GNG8, OR5AK7, MRGPRG, OR8K86, OR5W7, ADGRE2, BRS3, OR8J2, OR5M3C, GNG3, OR5T8, A0A8I3RTN9, OR5BA1,
OR8D6, OR8D4, OR8U8, OR8D1, OR8B1O, GPR52, GRPR, A0A8I3MXH8, ADGRG4, NMBR, OR8K87, LOC119878376, OR5M5, OR8B1J, OXER1, GNGT2, AVPR2, PROKR1, OR5B3B, OR8B1, P2RY10, GPR151, ADGRB1, OR8J2C, GNG14,
GPR88, OXGR1, GNG2, GPR171, P2RY14, OR8B12, GPR152, OR9M1, A0A8I3MKX3, F2RL2, OR8U9, LOC403898, GPR135, OXTR, OR9G4, OR8C7, LOC484897, OR9G3, LOC119877015, A0A8I3RYN2, GPER1, A0A8I3PFS4, OR8J2B, OR5T1, ADGRL2,
OR8A1, OR5L1, ARHGEF12, FFAR1, P2RY11, GPR87, ARHGEF11, GPR63, AVPR1A, OR5M13, OR8K5, OR5B21, FFAR4, OR8K54, GNG11, RGR, OR8B100, OPN4, OR5D18, OR8B9, P2RY2, FFAR2, MRGPRF, GNG13, OR5I1,
OR8G6, OR8D2, OR5B3, CCKAR, ADORA1, GPR21, OR5D13, OR8B1M, LOC489315, OR5M3, A0A8I3NGL1, OR8G3, GPR45, OR5M12, OR9I1, A0A8I3QD34, LPAR6, OR5T1B, ADGRB3, OR5B17, OPN5, GPR17, GPR75, LOC119865171, F2RL3,
ADGRG2, OR8U3, LOC483514, GPR25, OPN3, QRFPR, OR8K7, GPR18, MTNR1B, OR5D15, OR8B58, ADGRE1, LOC111093726, P2RY8, GPR183, OR9Q4, OR5AK6, MRGPRX, OR8B3, HCAR2, OR5D3, OR5D17, AVPR1B, OR8B1N, OR5B35,
OR8J3, A0A8I3NXL3, ACKR5, RGS11, RHO, GPR20, OR8B1L, OR5B12, P2RY6, ADGRL3, OR8B1K, OR5B24, OR5M9, LPAR4, TAAR5, GPR174, A0A8I3MY88, GPR35, ADGRG3

Further genes annotated to more specific terms (156):
CCL14, CCL23, GHRH, GAL, UCN3, CRSP-2, PRKAR1B, CCL19, RASGRP4, SST, LOC480601, TGM2, GLRA2, ACE, HOMER1, JAK2, PYY, ITPR2, CCL7, OXSR1, CCL13, SCG5, PRKCB, SMO, CRSP-3,
DGKZ, GLRB, CCL3, AKAP5, GRIK3, CXCL17, CCL8, SLC1A1, NPPA, HCRT, TRPM1, SORL1, DGKD, QRFP, DGKI, ADCY3, ADM5, DGKB, AHCYL1, ADCY2, GCG, TFF2, ADCY7, HOMER3, CCL1,
UCN, STK39, CCL24, ADCYAP1, PRKD1, PRKD3, PALM, PRKX, RGS10, GPR149, AKAP12, ADM, PDE2A, THPO, PPY, PTK2B, CX3CL1, CALCB, VEGFA, SPHK2, PNOC, LOC119868797, ADCY1, NTS, PSAP,
VIP, ADCY5, CCL25, IAPP, ADCY4, STAT5A, PRKAR1A, CCL16, CCK, KCNQ1, ANXA1, ADM2, PRKD2, ORAI1, SCT, LGR5, CALCA, DGKK, NPPB, VPS54, CCL22, ADCY9, PRKACA, CAV1, SPNS2,
SPHK1, NMB, TAC3, CCL2, DGKH, CRH, PENK, AKAP13, CCL4, PIK3CB, APELA, RAP1A, NPY, TMEM116, CXCL12, ADCY6, AGRP, PDE6C, NPVF, PTHLH, PTH, DGKE, PLEK, ARRB2, LMBRD2,
CCL26, CAMK2A, PLCH2, NMU, TAC1, WNT5A, CXCL11, PDYN, GIP, CRSP-4, EZR, SH2B3, ACKR1, RBM15, DGKG, DGKA, TAC4, ACTN2, PTH2, NPS, HOMER2, PRKAR2A, RELA, PRKCG, WNK1,
GRP, ADCY8, INSL3, MPL, GLRA1, GRID1

GO term: G protein-coupled receptor signaling pathway
The series of molecular signals initiated by a ligand binding to its receptor, in which the activated receptor promotes the exchange of GDP for GTP on the alpha-subunit of an associated heterotrimeric G-protein complex. The GTP-bound activated alpha-G-protein then dissociates from the beta- and gamma-subunits to further transmit the signal within the cell. The pathway begins with receptor-ligand interaction, and ends with regulation of a downstream cellular process. The pathway can start from the plasma membrane, Golgi or nuclear membrane.
Identifier: GO:0007186
Synonyms: G protein coupled receptor protein signaling pathway; G protein coupled receptor protein signalling pathway; G-protein coupled receptor protein signal transduction; G-protein coupled receptor protein signaling pathway; G-protein coupled receptor signalling pathway; G-protein-coupled receptor protein signalling pathway
Parent terms: is a signal transduction
Child terms with annotated genes: sphingosine-1-phosphate receptor signaling pathway (13); G protein-coupled receptor signaling pathway, coupled to cyclic nucleotide second messenger (27); adenylate cyclase-modulating G protein-coupled receptor signaling pathway (221); phospholipase C-activating G protein-coupled receptor signaling pathway (103); G protein-coupled dopamine receptor signaling pathway (15); G protein-coupled acetylcholine receptor signaling pathway (11); G protein-coupled glutamate receptor signaling pathway (13); tachykinin receptor signaling pathway (8); neuropeptide signaling pathway (86); G protein-coupled opsin signaling pathway (4); bombesin receptor signaling pathway (2); G protein-coupled purinergic receptor signaling pathway (6); G protein-coupled opioid receptor signaling pathway (4); angiotensin-activated signaling pathway (9); somatostatin receptor signaling pathway (5); cannabinoid signaling pathway (2); complement component C5a signaling pathway (3); cholecystokinin signaling pathway (3); gastric inhibitory peptide signaling pathway (2); thromboxane A2 signaling pathway (1); thyroid-stimulating hormone signaling pathway (1); follicle-stimulating hormone signaling pathway (2); luteinizing hormone signaling pathway (2); apelin receptor signaling pathway (1); leukotriene signaling pathway (5); chemokine-mediated signaling pathway (65); thrombin-activated receptor signaling pathway (9); adrenergic receptor signaling pathway (30); endothelin receptor signaling pathway (5); calcitonin family receptor signaling pathway (7); G protein-coupled serotonin receptor signaling pathway (26); Rho-activating G protein-coupled receptor signaling pathway (5)
